Organism: Candida parapsilosis CDC317
Source: Gene Ontology annotations
Aspect: biological process
Evidence codes: IEA electronic annotation

Genes annotated directly: acts upstream of or within, IEA (5):
- ARC19 (Arc19p)
- ARC35 (Arc35p)
- ARP3 (actin-related protein 3)
- BNI1 (formin)
- PFY1 (profilin)

GO term: actin filament polymerization
Assembly of actin filaments by the addition of actin monomers to a filament.
Identifier: GO:0030041
Synonyms: actin polymerization
Parent terms: is a actin polymerization or depolymerization; is a protein polymerization
